il17
Homo sapiens, Harmonizome dataset GeneRIF Biological Term Annotations

Interacting selectively and non-covalently with the interleukin-17 receptor. (Gene Ontology, GO_0030367)

Set type: biological term
Association: gene-biological term associations from literature-supported statements describing functions of genes
Measurement: association by literature curation

Genes (116):
- AGER (advanced glycosylation end-product specific receptor)
- AHR (aryl hydrocarbon receptor)
- AICDA (activation induced cytidine deaminase)
- CAST (calpastatin)
- CCL20 (C-C motif chemokine ligand 20)
- CCL3 (C-C motif chemokine ligand 3)
- CCL5 (C-C motif chemokine ligand 5)
- CCR6 (C-C motif chemokine receptor 6)
- CD274 (CD274 molecule)
- CD28 (CD28 molecule)
- CD4 (CD4 molecule)
- CEACAM5 (CEA cell adhesion molecule 5)
- CEBPB (CCAAT enhancer binding protein beta)
- CHUK (component of inhibitor of nuclear factor kappa B kinase complex)
- COL1A1 (collagen type I alpha 1 chain)
- COL3A1 (collagen type III alpha 1 chain)
- CRP (C-reactive protein)
- CSF2 (colony stimulating factor 2)
- CSF3 (colony stimulating factor 3)
- CSPG4 (chondroitin sulfate proteoglycan 4)
- CXCL1 (C-X-C motif chemokine ligand 1)
- CXCL10 (C-X-C motif chemokine ligand 10)
- CXCL12 (C-X-C motif chemokine ligand 12)
- CXCL5 (C-X-C motif chemokine ligand 5)
- CXCL8 (C-X-C motif chemokine ligand 8)
- ENTPD1 (ectonucleoside triphosphate diphosphohydrolase 1)
- F2R (coagulation factor II thrombin receptor)
- FOXP3 (forkhead box P3)
- GHRH (growth hormone releasing hormone)
- GSDMA (gasdermin A)
- H3-4 (H3.4 histone, cluster member)
- HAVCR2 (hepatitis A virus cellular receptor 2)
- HGF (hepatocyte growth factor)
- HLA-B (major histocompatibility complex, class I, B)
- ICAM1 (intercellular adhesion molecule 1)
- IFNA1 (interferon alpha 1)
- IFNG (interferon gamma)
- IFNGR2 (interferon gamma receptor 2)
- IL10 (interleukin 10)
- IL12A (interleukin 12A)
- IL13 (interleukin 13)
- IL13RA1 (interleukin 13 receptor subunit alpha 1)
- IL16 (interleukin 16)
- IL17A (interleukin 17A)
- IL17B (interleukin 17B)
- IL17D (interleukin 17D)
- IL17F (interleukin 17F)
- IL17RA (interleukin 17 receptor A)
- IL17RC (interleukin 17 receptor C)
- IL1A (interleukin 1 alpha)
- IL1B (interleukin 1 beta)
- IL21 (interleukin 21)
- IL22 (interleukin 22)
- IL22RA1 (interleukin 22 receptor subunit alpha 1)
- IL23A (interleukin 23 subunit alpha)
- IL23R (interleukin 23 receptor)
- IL27 (interleukin 27)
- IL32 (interleukin 32)
- IL4 (interleukin 4)
- IL5 (interleukin 5)
- IL6 (interleukin 6)
- IL6R (interleukin 6 receptor)
- IL9 (interleukin 9)
- IRAK1 (interleukin 1 receptor associated kinase 1)
- ITGA2 (integrin subunit alpha 2)
- ITGB1 (integrin subunit beta 1)
- JAK3 (Janus kinase 3)
- JUN (Jun proto-oncogene, AP-1 transcription factor subunit)
- KIR3DL2 (killer cell immunoglobulin like receptor, three Ig domains and long cytoplasmic tail 2)
- KLRK1 (killer cell lectin like receptor K1)
- KRAS (KRas proto-oncogene, GTPase)
- LY9 (lymphocyte antigen 9)
- MAPK1 (mitogen-activated protein kinase 1)
- MAPK14 (mitogen-activated protein kinase 14)
- MAPK3 (mitogen-activated protein kinase 3)
- MAPK8 (mitogen-activated protein kinase 8)
- MIR146A (microRNA 146a)
- MIR16-1 (microRNA 16-1)
- MIR23B (microRNA 23b)
- MMP1 (matrix metallopeptidase 1)
- MMP9 (matrix metallopeptidase 9)
- MPO (myeloperoxidase)
- NFKB1 (nuclear factor kappa B subunit 1)
- NOS3 (nitric oxide synthase 3)
- NR3C1 (nuclear receptor subfamily 3 group C member 1)
- ORMDL3 (ORMDL sphingolipid biosynthesis regulator 3)
- PDCD1 (programmed cell death 1)
- PDCD1LG2 (programmed cell death 1 ligand 2)
- POSTN (periostin)
- PTGS2 (prostaglandin-endoperoxide synthase 2)
- RORC (RAR related orphan receptor C)
- S100A8 (S100 calcium binding protein A8)
- SIRT1 (sirtuin 1)
- SLAMF6 (SLAM family member 6)
- SOCS3 (suppressor of cytokine signaling 3)
- SPP1 (secreted phosphoprotein 1)
- STAT1 (signal transducer and activator of transcription 1)
- STAT3 (signal transducer and activator of transcription 3)
- STAT5A (signal transducer and activator of transcription 5A)
- TAB2 (TGF-beta activated kinase 1 (MAP3K7) binding protein 2)
- TAB3 (TGF-beta activated kinase 1 (MAP3K7) binding protein 3)
- TCF7 (transcription factor 7)
- TGFB1 (transforming growth factor beta 1)
- TLR3 (toll like receptor 3)
- TNF (tumor necrosis factor)
- TNFRSF1A (TNF receptor superfamily member 1A)
- TNFRSF4 (TNF receptor superfamily member 4)
- TNFSF11 (TNF superfamily member 11)
- TNFSF12 (TNF superfamily member 12)
- TNFSF4 (TNF superfamily member 4)
- TRAF3IP2 (TRAF3 interacting protein 2)
- TRD (T cell receptor delta locus)
- TRG (T cell receptor gamma locus)
- VEGFA (vascular endothelial growth factor A)
- ZC3H12A (zinc finger CCCH-type containing 12A)
- ZFP36 (ZFP36 zinc finger CCCH-type)
